STAT1 (signal transducer and activator of transcription 1)
Homo sapiens, TransmiR v3, literature

Activated microRNAs (13):
- hsa-let-7a: PMID 24655378
- hsa-mir-155: feedback loop; PMID 26156524
- hsa-mir-18a: HEK-293T, Luciferase reporter assay; normal human keratinocytes, ChIP; PMID 35021946, 29752469
- hsa-mir-29a: PMID 28593745
- hsa-mir-20a: normal human keratinocytes, ChIP; PMID 29752469
- hsa-mir-19b-1: normal human keratinocytes, ChIP; PMID 29752469
- hsa-mir-146b: feedback loop; PMID 24762632
- hsa-mir-17: normal human keratinocytes, ChIP; PMID 29752469
- hsa-mir-7: PMID 26931423
- hsa-mir-21: HEK-293T, Luciferase reporter assay; PMID 35870960
- hsa-mir-19a: normal human keratinocytes, ChIP; PMID 29752469
- hsa-mir-92a-1: normal human keratinocytes, ChIP; PMID 29752469
- hsa-mir-124: PMID 28418858

Regulated microRNAs, direction not stated (2):
- hsa-mir-32: HCT-116, DNA pull-down assay and mass spectrometry (MS); PMID 30881496
- hsa-mir-34a: feedback loop; PMID 27235866
